# Myb complex

Organism: Macaca mulatta
Source: Gene Ontology annotations
Aspect: cellular component
Evidence codes: IBA biological aspect of ancestor; IEA electronic annotation

A multisubunit complex consisting of Myb and other proteins that regulates site specific DNA replication, gene amplification and transcriptional repression.

Genes annotated directly (3):
- FLNA (filamin A): part of, IEA
- LIN37 (lin-37 DREAM MuvB core complex component): part of, IBA
- MYBL2 (MYB proto-oncogene like 2): part of, IEA

Identifier: GO:0031523
Synonyms: Myeloblastosis proto-oncogene protein complex
Parent terms: is a nuclear protein-containing complex
